# combined oxidative phosphorylation deficiency 48

Organism: Mus musculus
Source: Alliance of Genome Resources disease annotations
Evidence codes: IEA electronic annotation

A combined oxidative phosphorylation deficiency that has material basis in homozygous or compound heterozygous mutation in the NSUN3 gene on chromosome 3q11.2.

Associated genes (1):
- Nsun3 (NOL1/NOP2/Sun domain family member 3): implicated via orthology, IEA based on NSUN3 (Hsa)

Identifier: DOID:0112112
Synonyms: COXPD48; NSUN3-RELATED CONDITION
Parent terms: is a autosomal recessive disease; is a combined oxidative phosphorylation deficiency
